Ubiquitin-like protein Nedd8 (NEDD8)
Therapeutic Target Database, clinical trial target

Gene: NEDD8
Synonyms: Neural precursor cell expressed developmentally down-regulated protein 8; Neddylin; NEDD-8
Class: Ubiquitin family
Function: Ubiquitin-like protein which plays an important role in cell cycle control and embryogenesis. Covalent attachment to its substrates requires prior activation by the E1 complex UBE1C-APPBP1 and linkage to the E2 enzyme UBE2M. Attachment of NEDD8 to cullins activates their associated E3 ubiquitin ligase activity, and thus promotes polyubiquitination and proteasomal degradation of cyclins and other regulatory proteins.

Drugs by highest clinical status
Phase 3: MLN4924 (inhibitor)
